# GO0008543 fibroblast growth factor receptor signaling pathway

Organism: Mus musculus
Source: miEAA, miRWalk GO mature

microRNAs (16):
- mmu-miR-340-5p
- mmu-miR-24-3p
- mmu-miR-7b-5p
- mmu-miR-34b-5p
- mmu-miR-15a-5p
- mmu-miR-149-5p
- mmu-miR-9-5p
- mmu-miR-425-5p
- mmu-miR-122-5p
- mmu-miR-297a-5p
- mmu-miR-155-5p
- mmu-miR-758-3p
- mmu-miR-541-5p
- mmu-miR-26a-5p
- mmu-miR-181a-5p
- mmu-miR-324-3p
